GO term: centromeric DNA binding
Species: Xenopus tropicalis
Database: Gene Ontology annotations
Description: Binding to a centromere, a region of chromosome where the spindle fibers attach during mitosis and meiosis.
Identifier: GO:0019237
Synonyms: centromere binding
Parent terms: is a sequence-specific double-stranded DNA binding
Aspect: molecular function
Evidence codes: IBA biological aspect of ancestor; IEA electronic annotation

Genes annotated directly (1):
- cenpc (centromere protein C): enables, IEA; IBA
